Gene list: Aortic aneurysm familial thoracic 4
Species: Homo sapiens
Database: Enrichr library Rare Diseases GeneRIF Gene Lists
Set type: genes associated with a disease
Resource: https://www.ncbi.nlm.nih.gov/gene/about-generif

Genes (18):
ACE, ACE2, ACTA2, CASP1, ELN, MIR29A, MIR29B1, MIR29B2, MMP2, MMP9, MYH11, NLRP3, NOTCH1, PTPN22, SMAD3, TGFB2, TGFBR1, TGFBR2
